Organism: Rattus norvegicus
Source: miEAA, GO Annotations indirect mature

microRNAs (2):
- rno-miR-195-5p
- rno-miR-290

microRNA set: nuclear envelope lumen (GO:0005641)
